Organism: Xenopus laevis
Source: Xenbase phenotype annotations

Genes whose perturbation gives this phenotype (2):
- smarca5.L (SNF2 related chromatin remodeling ATPase 5 L homeolog): morpholino injection PMID:16169710
- smarca5.S (SNF2 related chromatin remodeling ATPase 5 S homeolog): morpholino injection PMID:16169710

Phenotype: abnormally increased number of retinal ganglion cell
The presence of an increased number of retinal ganglion cell.
Identifier: XPO:0131111
Synonyms: Extra retinal ganglion cell
